GO term: asymmetric neuroblast division
Species: Bos taurus
Database: Gene Ontology annotations
Description: The process resulting in the physical partitioning and separation of a neuroblast into two daughter cells with different developmental potentials.
Identifier: GO:0055059
Parent terms: is a asymmetric cell division; is a cell fate commitment; is a neuroblast division
Aspect: biological process
Evidence codes: IEA electronic annotation

Genes annotated directly (1):
- ARHGEF2 (Rho/Rac guanine nucleotide exchange factor 2): involved in, IEA
